Relations of Homo sapiens EPX in curated interaction databases, through Pathway Commons

EPX interacts with GAN (BioGRID) [PMID 26460568]; NCK1 (IntAct) [PMID 17474147]; OR13C3 (BioGRID) [PMID 33961781]; PIK3R1 (IntAct) [PMID 17474147]; PLCG1 (IntAct) [PMID 17474147]; RAB11A (BioGRID) [PMID 33961781]; STX17 (BioGRID) [PMID 33961781]; TMEM237 (IntAct/BioGRID) [PMID 26186194, 28514442, 33961781]; TMEM74 (BioGRID) [PMID 33961781]; TTC19 (BioGRID) [PMID 33961781].